# proton-transporting ATP synthase complex

Organism: Candida dubliniensis CD36
Source: Gene Ontology annotations
Aspect: cellular component
Evidence codes: IEA electronic annotation

A proton-transporting two-sector ATPase complex that catalyzes the phosphorylation of ADP to ATP during oxidative phosphorylation. The complex comprises a membrane sector (F0) that carries out proton transport and a cytoplasmic compartment sector (F1) that catalyzes ATP synthesis by a rotational mechanism; the extramembrane sector (containing 3 a and 3 b subunits) is connected via the d-subunit to the membrane sector by several smaller subunits. Within this complex, the g and e subunits and the 9-12 c subunits rotate by consecutive 120 degree angles and perform parts of ATP synthesis. This movement is driven by the hydrogen ion electrochemical potential gradient.

Genes annotated directly (2):
- ATP4 (F1F0 ATP synthase subunit 4): part of, IEA
- ATP7 (F1F0 ATP synthase subunit d): part of, IEA

Identifier: GO:0045259
Synonyms: F1-F0 complex; hydrogen-translocating F-type ATPase complex; hydrogen-transporting ATP synthase complex
Parent terms: is a proton-transporting two-sector ATPase complex; is a cation channel complex; is a respiratory chain complex; is a catalytic complex
